immunodeficiency 84
Mus musculus, Alliance of Genome Resources disease annotations

A primary immunodeficiency disease that is characterized by recurrent sinopulmonary infections from childhood associated with low levels of B cells and impaired early B-cell development and that has material basis in heterozygous mutation in the IKZF3 gene on chromosome 17q12-q21.

Identifier: DOID:0061054
Synonyms: IMD84
Parent terms: is a autosomal dominant disease; is a primary immunodeficiency disease
Evidence codes: IEA electronic annotation

Associated genes (1):
- Ikzf3 (IKAROS family zinc finger 3): implicated via orthology, IEA based on IKZF3 (Hsa)
